Organism: Homo sapiens
Source: miEAA, GO Annotations mature

microRNAs (1):
hsa-miR-16-5p

microRNA set: negative regulation of placenta blood vessel development (GO:0110081)
